# purine ribonucleotide binding

Organism: Homo sapiens
Source: miEAA, miRPathDB GO Molecular function mature

microRNAs (71):
- hsa-let-7b-5p
- hsa-miR-1-5p
- hsa-miR-100-5p
- hsa-miR-101-3p
- hsa-miR-101-5p
- hsa-miR-103a-3p
- hsa-miR-107
- hsa-miR-125a-5p
- hsa-miR-125b-5p
- hsa-miR-1296-5p
- hsa-miR-133b
- hsa-miR-139-5p
- hsa-miR-145-5p
- hsa-miR-148a-3p
- hsa-miR-149-5p
- hsa-miR-152-3p
- hsa-miR-155-5p
- hsa-miR-15a-5p
- hsa-miR-15b-5p
- hsa-miR-16-5p
- hsa-miR-181a-2-3p
- hsa-miR-186-5p
- hsa-miR-18a-5p
- hsa-miR-192-5p
- hsa-miR-193b-3p
- hsa-miR-195-5p
- hsa-miR-197-3p
- hsa-miR-199a-3p
- hsa-miR-199a-5p
- hsa-miR-19a-3p
- hsa-miR-203a-3p
- hsa-miR-214-3p
- hsa-miR-215-5p
- hsa-miR-218-5p
- hsa-miR-221-3p
- hsa-miR-222-3p
- hsa-miR-26a-5p
- hsa-miR-2909
- hsa-miR-30a-5p
- hsa-miR-324-3p
- hsa-miR-324-5p
- hsa-miR-331-3p
- hsa-miR-34a-5p
- hsa-miR-34b-3p
- hsa-miR-361-5p
- hsa-miR-376c-3p
- hsa-miR-424-5p
- hsa-miR-4278
- hsa-miR-451a
- hsa-miR-4682
- hsa-miR-4683
- hsa-miR-484
- hsa-miR-497-5p
- hsa-miR-503-5p
- hsa-miR-518b
- hsa-miR-518c-3p
- hsa-miR-5680
- hsa-miR-615-3p
- hsa-miR-625-3p
- hsa-miR-6716-3p
- hsa-miR-6758-3p
- hsa-miR-6774-3p
- hsa-miR-744-5p
- hsa-miR-7846-3p
- hsa-miR-8077
- hsa-miR-877-3p
- hsa-miR-92a-3p
- hsa-miR-93-3p
- hsa-miR-96-5p
- hsa-miR-99a-5p
- hsa-miR-99b-5p
